Relations of Homo sapiens PLS3 in MSigDB transcription factor motif sets, through Pathway Commons

PLS3 has its expression controlled by FOXD1; FOXF2; HNF1A; MAFG; MAZ; MEIS1; NF1; NFE2; PAX4; REPIN1; SP1; SREBF1; STAT5A; TEAD1.